GO term: ghrelin secretion
Species: Canis lupus familiaris
Database: Gene Ontology annotations
Description: The regulated release of ghrelin from a cell. Ghrelin is a 28 amino acid hunger-stimulating peptide hormone.
Identifier: GO:0036321
Parent terms: is a peptide hormone secretion
Aspect: biological process
Evidence codes: IEA electronic annotation

Genes annotated directly (1):
- FFAR4 (free fatty acid receptor 4): involved in, IEA
